Organism: Mus musculus
Source: miEAA, miRTarBase mature

microRNAs (1):
- mmu-miR-30e-5p

microRNA set: Rps6ka3
